Organism: Xenopus tropicalis
Source: Gene Ontology annotations
Aspect: biological process
Evidence codes: IBA biological aspect of ancestor

Genes annotated directly (2):
- f2 (coagulation factor II, thrombin): involved in, IBA
- f2r (coagulation factor 2 (thrombin) receptor): involved in, IBA

Further genes annotated to more specific terms (1):
- serpinf2 (serpin peptidase inhibitor, clade F (alpha-2 antiplasmin, pigment epithelium derived factor), member 2)

GO term: positive regulation of blood coagulation
Any process that activates or increases the frequency, rate or extent of blood coagulation.
Identifier: GO:0030194
Synonyms: up regulation of blood coagulation; up-regulation of blood coagulation; upregulation of blood coagulation
Parent terms: is a regulation of blood coagulation; is a positive regulation of coagulation; is a positive regulation of wound healing; is a positive regulation of hemostasis
Regulates: positively regulates blood coagulation
Child terms with annotated genes: negative regulation of fibrinolysis (1)
